GO term: nuclear inner membrane
Species: Saccharomyces cerevisiae S288C
Database: Gene Ontology annotations
Description: The inner, i.e. lumen-facing, lipid bilayer of the nuclear envelope.
Identifier: GO:0005637
Synonyms: inner nuclear membrane; nucleus inner membrane
Parent terms: is a organelle inner membrane; is a nuclear membrane
Child terms with annotated genes: Asi complex (3)
Aspect: cellular component
Evidence codes: EXP inferred from experiment; IBA biological aspect of ancestor; IDA direct assay; IEA electronic annotation; IMP mutant phenotype; ISM sequence model; NAS non-traceable author statement

Genes annotated directly (22):
- AIM44 (Aim44p): located in, IMP PMID:30341817
- ASI1 (putative ubiquitin-protein ligase ASI1): located in, IDA PMID:16735580; EXP PMID:17085444; NAS PMID:25236469; IDA PMID:27831485; 1 more
- ASI2 (Asi2p): located in, IDA PMID:17085444; NAS PMID:25236469; IEA
- ASI3 (putative ubiquitin-protein ligase ASI3): located in, IDA PMID:17085444; NAS PMID:25236469; IEA
- BRL1 (Brl1p): is active in, IDA PMID:29439116
- BRR6 (Brr6p): is active in, IDA PMID:29439116
- CHM7 (phosphatidic acid-binding protein CHM7): is active in, IDA PMID:33464310
- GPI17 (GPI-anchor transamidase GPI17): located in, IDA PMID:27831485
- HEH2 (Heh2p): is active in, IBA | located in, IEA
- LDB16 (Ldb16p): located in, IDA PMID:39622802
- LRO1 (phospholipid:diacylglycerol acyltransferase): located in, IDA PMID:31422915; IEA
- MPS3 (Mps3p): located in, EXP PMID:15282802; EXP PMID:21518795; EXP PMID:22017544; EXP PMID:30141044; 3 more
- NBP1 (Nbp1p): located in, IDA PMID:21785410; IMP PMID:21785410; ISM PMID:21785410
- SBH2 (Arf family guanine nucleotide exchange factor SBH2): located in, IDA PMID:27831485
- SEC63 (protein-transporting protein SEC63): located in, IEA
- SRC1 (Src1p): is active in, IBA | located in, IEA
- SSM4 (E3 ubiquitin-protein ligase SSM4): located in, EXP PMID:11641273; IDA PMID:17051211; IEA
- SSS1 (translocon subunit SSS1): located in, IDA PMID:27831485
- STE14 (protein-S-isoprenylcysteine carboxyl O-methyltransferase): located in, IMP PMID:18923140; IEA
- STE24 (zinc metalloprotease): located in, IMP PMID:18923140; IEA
- TRL1 (tRNA ligase): located in, IDA PMID:3312232
- TRM1 (tRNA (guanine26-N2)-dimethyltransferase): located in, IMP PMID:19602197; IDA PMID:7599275; IEA

Complexes and other annotated entities (1):
- Asi ubiquitin ligase complex: located in, NAS PMID:25236469
